Congenital Anosmia
Homo sapiens, Rat Genome Database disease ontology annotations

Identifier: DOID:9000378
Synonyms: ANIC; Isolated congenital anosmia
Parent terms: is a Anosmia
Child terms with annotated genes: Hypogonadotropic Hypogonadism 25 with Anosmia (1)
Evidence codes: ISO sequence orthology

Genes annotated directly (1):
- CEP290 (centrosomal protein 290): ISO PMID:17898177

Further genes annotated to more specific terms (1):
NDNF
